RNA-templated transcription
Macaca mulatta, Gene Ontology annotations

The synthesis of an RNA transcript from an RNA template.

Identifier: GO:0001172
Synonyms: transcription, RNA-dependent; transcription, RNA-templated
Parent terms: is a RNA biosynthetic process; part of gene expression
Child terms with annotated genes: siRNA transcription (1)
Aspect: biological process
Evidence codes: IEA electronic annotation

Genes annotated directly (3):
- POLR2A (RNA polymerase II subunit A): involved in, IEA
- POLR2B (RNA polymerase II subunit B): involved in, IEA
- TERT (telomerase reverse transcriptase): involved in, IEA
